Organism: Homo sapiens
Source: miEAA, miRWalk GO mature

microRNAs (228):
hsa-let-7a-5p, hsa-let-7b-3p, hsa-let-7b-5p, hsa-let-7c-5p, hsa-let-7d-5p, hsa-let-7e-5p, hsa-let-7f-5p, hsa-let-7i, hsa-let-7i-5p, hsa-miR-1-3p, hsa-miR-100-5p, hsa-miR-101-3p, hsa-miR-103a-3p, hsa-miR-106a-5p, hsa-miR-106b-3p, hsa-miR-106b-5p, hsa-miR-107, hsa-miR-10a-3p, hsa-miR-10a-5p, hsa-miR-10b-5p, hsa-miR-1180-3p, hsa-miR-122-5p, hsa-miR-1226-3p, hsa-miR-1229-3p, hsa-miR-124-3p,
hsa-miR-1256, hsa-miR-125a-3p, hsa-miR-125a-5p, hsa-miR-125b-5p, hsa-miR-126-3p, hsa-miR-1260b, hsa-miR-128-3p, hsa-miR-129-5p, hsa-miR-1296-5p, hsa-miR-1301-3p, hsa-miR-130a-3p, hsa-miR-130b-3p, hsa-miR-130b-5p, hsa-miR-132-3p, hsa-miR-133a-3p, hsa-miR-133b, hsa-miR-136-5p, hsa-miR-138-5p, hsa-miR-139-3p, hsa-miR-141-3p, hsa-miR-142-3p, hsa-miR-143-3p, hsa-miR-145-5p, hsa-miR-146a-5p, hsa-miR-146b-5p,
hsa-miR-148a-3p, hsa-miR-148b-3p, hsa-miR-149-5p, hsa-miR-150-5p, hsa-miR-151a-5p, hsa-miR-152-3p, hsa-miR-153-3p, hsa-miR-155-5p, hsa-miR-15a-5p, hsa-miR-15b-5p, hsa-miR-16-5p, hsa-miR-17-3p, hsa-miR-17-5p, hsa-miR-181a-5p, hsa-miR-181b-5p, hsa-miR-181d-5p, hsa-miR-182-5p, hsa-miR-183-5p, hsa-miR-185-5p, hsa-miR-186-5p, hsa-miR-188-5p, hsa-miR-18a-3p, hsa-miR-18a-5p, hsa-miR-1909-5p, hsa-miR-191-3p,
hsa-miR-191-5p, hsa-miR-1914-5p, hsa-miR-192-5p, hsa-miR-193a-3p, hsa-miR-193b-3p, hsa-miR-196a-5p, hsa-miR-196b-5p, hsa-miR-197-3p, hsa-miR-199a-3p, hsa-miR-199a-5p, hsa-miR-199b-5p, hsa-miR-19a-3p, hsa-miR-19b-3p, hsa-miR-200a-3p, hsa-miR-200b-3p, hsa-miR-200c-3p, hsa-miR-203a-3p, hsa-miR-205-5p, hsa-miR-20a-3p, hsa-miR-20a-5p, hsa-miR-21-5p, hsa-miR-210-3p, hsa-miR-212-3p, hsa-miR-214-3p, hsa-miR-215-5p,
hsa-miR-217-5p, hsa-miR-218-5p, hsa-miR-22-3p, hsa-miR-221-3p, hsa-miR-222-3p, hsa-miR-223-3p, hsa-miR-23a-3p, hsa-miR-23b-3p, hsa-miR-24-2-5p, hsa-miR-24-3p, hsa-miR-25-3p, hsa-miR-26a-5p, hsa-miR-26b-5p, hsa-miR-27a-3p, hsa-miR-27b-3p, hsa-miR-296-3p, hsa-miR-299-5p, hsa-miR-29a-3p, hsa-miR-29b-2-5p, hsa-miR-29b-3p, hsa-miR-29c-3p, hsa-miR-301a-3p, hsa-miR-301b-3p, hsa-miR-30a-3p, hsa-miR-30a-5p,
hsa-miR-30b-5p, hsa-miR-30c-2-3p, hsa-miR-30c-5p, hsa-miR-30d-5p, hsa-miR-30e-3p, hsa-miR-30e-5p, hsa-miR-31-3p, hsa-miR-31-5p, hsa-miR-32-5p, hsa-miR-320a-3p, hsa-miR-320b, hsa-miR-320c, hsa-miR-324-3p, hsa-miR-324-5p, hsa-miR-326, hsa-miR-328-3p, hsa-miR-330-3p, hsa-miR-330-5p, hsa-miR-331-3p, hsa-miR-335-5p, hsa-miR-339-5p, hsa-miR-33a-5p, hsa-miR-340-3p, hsa-miR-340-5p, hsa-miR-342-3p,
hsa-miR-342-5p, hsa-miR-345-5p, hsa-miR-346, hsa-miR-34a-5p, hsa-miR-34b-5p, hsa-miR-34c-5p, hsa-miR-361-3p, hsa-miR-361-5p, hsa-miR-365a-3p, hsa-miR-373-3p, hsa-miR-374a-5p, hsa-miR-374b-5p, hsa-miR-375-3p, hsa-miR-378a-3p, hsa-miR-378a-5p, hsa-miR-378c, hsa-miR-421, hsa-miR-423-3p, hsa-miR-423-5p, hsa-miR-424-5p, hsa-miR-425-3p, hsa-miR-425-5p, hsa-miR-4284, hsa-miR-429, hsa-miR-433-3p,
hsa-miR-449c-5p, hsa-miR-451a, hsa-miR-454-5p, hsa-miR-455-3p, hsa-miR-484, hsa-miR-491-5p, hsa-miR-497-5p, hsa-miR-500a-3p, hsa-miR-501-5p, hsa-miR-503-5p, hsa-miR-504-5p, hsa-miR-505-3p, hsa-miR-505-5p, hsa-miR-532-3p, hsa-miR-532-5p, hsa-miR-542-5p, hsa-miR-548b-3p, hsa-miR-548d-3p, hsa-miR-559, hsa-miR-562, hsa-miR-590-3p, hsa-miR-603, hsa-miR-605-5p, hsa-miR-615-3p, hsa-miR-616-5p,
hsa-miR-625-5p, hsa-miR-644a, hsa-miR-652-3p, hsa-miR-7-5p, hsa-miR-744-3p, hsa-miR-744-5p, hsa-miR-760, hsa-miR-766-3p, hsa-miR-769-3p, hsa-miR-769-5p, hsa-miR-874-3p, hsa-miR-877-3p, hsa-miR-877-5p, hsa-miR-9-5p, hsa-miR-92a-1-5p, hsa-miR-92a-3p, hsa-miR-92b-3p, hsa-miR-93-3p, hsa-miR-93-5p, hsa-miR-935, hsa-miR-940, hsa-miR-941, hsa-miR-96-5p, hsa-miR-98-5p, hsa-miR-99a-3p,
hsa-miR-99a-5p, hsa-miR-99b-3p, hsa-miR-99b-5p

microRNA set: GO0048471 perinuclear region of cytoplasm
